Organism: Homo sapiens
Source: TFLink, small- and large-scale evidence (part 2 of 3)

Targets, continued:
GPR149, GPR156, GPR157, GPR158, GPR160, GPR176, GPR180, GPR19, GPR21, GPR3, GPR35, GPR37, GPR39, GPR65, GPR87, GPRC5B, GPRIN1, GPRIN3, GPS2, GPT2, GPX1, GRAMD2A, GRB10, GRB2, GREB1L,
GREM2, GRHL1, GRHPR, GRIFIN, GRIK4, GRIPAP1, GRK3, GRK4, GRK5, GRM8, GRPEL1, GRPEL2, GRPR, GSDMA, GSDME, GSK3A, GSK3B, GSKIP, GSPT1, GSR, GSTA4, GSTCD, GSTK1, GSTM1, GSTM4,
GSTO2, GSTZ1, GTF2A2, GTF2E1, GTF2E2, GTF2F2, GTF2H1, GTF2H3, GTF2H5, GTF2I, GTF3A, GTF3C1, GTF3C2, GTF3C3, GTF3C4, GTF3C5, GTF3C6, GTPBP2, GTPBP3, GTPBP4, GTPBP8, GUCD1, GUF1, GUK1, GUSB,
GVQW3, GXYLT1, GYS1, GZF1, H1-1, H1-10, H1-2, H1-4, H1-5, H2AC11, H2AC12, H2AC14, H2AC20, H2AC21, H2AC25, H2AC4, H2AC6, H2AC7, H2AJ, H2AP, H2AX, H2AZ1, H2AZ2, H2BC11, H2BC12,
H2BC15, H2BC17, H2BC21, H2BC26, H2BC3, H2BC4, H2BC5, H2BC9, H3C1, H4C1, H6PD, HABP4, HACD1, HACD3, HACE1, HACL1, HADH, HADHA, HAGH, HAP1, HAPLN1, HAPSTR1, HARBI1, HARS2, HASPIN,
HAT1, HAUS2, HAUS3, HAUS4, HAUS5, HAUS6, HAUS8, HAVCR1, HAVCR2, HAX1, HBEGF, HBP1, HCFC1, HCFC1R1, HCN1, HCN2, HCST, HDAC1, HDAC3, HDAC4, HDAC5, HDDC3, HDGFL2, HDGFL3, HDHD2,
HDHD3, HDIP1, HEATR1, HEATR5A, HEATR5B, HEBP1, HECA, HECTD1, HECTD3, HECTD4, HECW2, HELB, HELQ, HELZ, HEMK2, HERC1, HERC4, HERC5, HERPUD1, HES1, HES4, HES7, HESX1, HEXIM1, HEY1,
HGH1, HGSNAT, HHEX, HIBADH, HIF1A, HIGD1A, HIGD2B, HIKESHI, HILPDA, HINFP, HINT3, HIP1, HIPK2, HIRA, HJURP, HJV, HLCS, HLF, HLTF, HM13, HMBOX1, HMBS, HMCES, HMG20A, HMGA1,
HMGB1, HMGB2, HMGCLL1, HMGCS1, HMGN1, HMGN2, HMGN3, HMGN4, HMGN5, HMGXB4, HMMR, HNRNPA0, HNRNPA1, HNRNPA2B1, HNRNPA3, HNRNPAB, HNRNPC, HNRNPD, HNRNPF, HNRNPH2, HNRNPK, HNRNPR, HNRNPU, HNRNPUL1, HNRNPUL2,
HNRNPUL2-BSCL2, HOATZ, HOMER1, HOMER2, HOMER3, HOOK3, HORMAD1, HOXA1, HOXA11, HOXA13, HOXA5, HOXB9, HOXC5, HOXD12, HOXD8, HOXD9, HP1BP3, HPCAL1, HPDL, HPF1, HPRT1, HPS1, HPS3, HPS4, HPS5,
HPS6, HPX, HRH1, HROB, HS1BP3, HS2ST1, HS6ST3, HSBP1L1, HSCB, HSD11B1L, HSD17B10, HSD17B4, HSD3B2, HSD3B7, HSDL1, HSDL2, HSF1, HSF2BP, HSP90AA1, HSP90B1, HSPA13, HSPA14, HSPA4, HSPA4L, HSPA5,
HSPA6, HSPA9, HSPB1, HSPB2, HSPB2-C11orf52, HSPB6, HSPB9, HSPBAP1, HSPE1, HSPE1-MOB4, HTATIP2, HTATSF1, HTD2, HTR3A, HTR5A, HTRA3, HTT, HUS1, HYAL3, HYCC1, HYCC2, HYKK, HYOU1, IARS1, IARS2,
IBA57, IBTK, ICA1, ICA1L, ICAM2, ICAM4, ICAM5, ICE2, ICMT, ID1, IDE, IDH1, IDH2, IDH3A, IDH3B, IDI1, IDNK, IDUA, IER3IP1, IER5, IER5L, IFFO2, IFI35, IFIT5, IFITM3,
IFNGR1, IFNGR2, IFNL1, IFT122, IFT140, IFT172, IFT20, IFT22, IFT25, IFT27, IFT38, IFT52, IFT56, IFT70A, IFT70B, IFT80, IFT88, IGBP1, IGF1R, IGF2BP1, IGF2BP2, IGF2BP3, IGF2R, IGFBP3, IGFBP7,
IGFL4, IGFN1, IGHMBP2, IGLV4-69, IGLV9-49, IGSF22, IKBIP, IKBKB, IKZF3, IKZF4, IKZF5, IL12B, IL13RA1, IL15, IL17RB, IL17RC, IL17RD, IL17REL, IL1RAP, IL20, IL21R, IL23A, IL23R, IL27RA, IL4I1,
IL5, IL5RA, IL6ST, IL7, IL7R, ILDR1, ILDR2, ILF2, ILF3, ILK, ILKAP, ILRUN, IMMP1L, IMMP2L, IMPA2, IMPACT, IMPDH2, INA, INAFM2, INCA1, INCENP, INF2, ING1, ING2, ING3,
ING5, INHBA, INKA1, INO80, INO80B, INO80B-WBP1, INO80C, INO80D, INPP4A, INPP5A, INPP5E, INPP5F, INPP5K, INSIG1, INSIG2, INSM2, INSR, INSRR, INTS1, INTS10, INTS11, INTS12, INTS13, INTS14, INTS15,
INTS2, INTS4, INTS5, INTS7, INTS9, INVS, IP6K1, IP6K3, IPMK, IPO11, IPO13, IPO4, IPO7, IPO9, IPPK, IQCB1, IQCC, IQCE, IQCH, IQCM, IQCN, IQGAP1, IRAK1, IRAK1BP1, IRAK2,
IRAK4, IRF1, IRF2, IRF2BP2, IRF2BPL, IRF3, IRGQ, IRS2, IRX3, IRX5, ISCA2, ISCU, ISG20L2, ISL2, ISM1, ISOC1, IST1, ISY1, ISYNA1, ITCH, ITGA1, ITGA2, ITGA4, ITGA7, ITGAD,
ITGAL, ITGAV, ITGB1, ITGB3, ITGB3BP, ITGB5, ITGB8, ITK, ITM2B, ITPR1, ITPR2, ITPRID1, ITPRID2, ITPRIP, ITPRIPL2, ITSN1, ITSN2, IVD, IVNS1ABP, IWS1, IZUMO4, JADE1, JADE3, JAG1, JAGN1,
JAK1, JARID2, JAZF1, JKAMP, JMJD4, JMJD6, JMY, JOSD2, JRKL, JTB, JUN, JUNB, JUND, KANK1, KANK2, KANSL1L, KANSL2, KANTR, KAT14, KAT2A, KAT2B, KAT5, KAT6A, KATNAL1, KATNAL2,
KATNB1, KATNBL1, KATNIP, KAZALD1, KBTBD3, KBTBD4, KBTBD6, KBTBD7, KCMF1, KCNAB1, KCNAB3, KCNC4, KCND1, KCNE2, KCNH1, KCNH4, KCNH8, KCNK1, KCNK5, KCNMB4, KCTD10, KCTD11, KCTD12, KCTD14, KCTD15,
KCTD16, KCTD19, KCTD20, KCTD21, KCTD3, KCTD5, KCTD6, KCTD7, KCTD9, KDELR1, KDELR2, KDELR3, KDF1, KDM1A, KDM1B, KDM2A, KDM3B, KDM4B, KDM4D, KDM5A, KDM5C, KDM6A, KDM7A, KDM8, KDSR,
KHDC1, KHDC4, KHDRBS1, KHK, KHSRP, KIAA0319, KIAA0513, KIAA0586, KIAA0753, KIAA0825, KIAA1143, KIAA1328, KIAA1549, KIAA1549L, KIAA1586, KIAA1671, KIAA1958, KIAA2013, KICS2, KIDINS220, KIF11, KIF14, KIF15, KIF16B, KIF18A,
KIF18B, KIF1B, KIF1C, KIF20A, KIF20B, KIF21A, KIF21B, KIF22, KIF23, KIF27, KIF2A, KIF3A, KIF3B, KIF3C, KIF4A, KIF5B, KIFC3, KIN, KIZ, KLF10, KLF11, KLF14, KLF16, KLF3, KLF6,
KLHDC10, KLHDC3, KLHDC4, KLHDC8B, KLHDC9, KLHL11, KLHL17, KLHL18, KLHL2, KLHL20, KLHL22, KLHL23, KLHL24, KLHL27, KLHL29, KLHL3, KLHL36, KLHL41, KLHL42, KLHL5, KLHL7, KLHL9, KLK6, KLLN, KLRG1,
KLRG2, KMT2A, KMT2B, KMT2C, KMT2D, KMT2E, KMT5A, KMT5B, KMT5C, KNL1, KNOP1, KNTC1, KPNA1, KPNA3, KPNA4, KPNA5, KPNB1, KPTN, KRABD2, KRABD5, KRAS, KRCC1, KREMEN2, KRI1, KRIT1,
KRR1, KRT16, KRT17, KRT7, KRT8, KRTAP10-5, KRTCAP2, KRTDAP, KSR1, KTI12, KTN1, KXD1, L2HGDH, L3HYPDH, L3MBTL2, LACTB, LACTB2, LAGE3, LAMA3, LAMA5, LAMB3, LAMC1, LAMC2, LAMP1, LAMTOR2,
LAMTOR3, LAMTOR4, LAMTOR5, LANCL1, LAPTM4A, LARP1B, LARP4, LARP4B, LARP6, LARP7, LARS1, LARS2, LAS1L, LASP1, LATS1, LATS2, LBH, LBHD1, LBX2, LCA5, LCA5L, LCLAT1, LCMT1, LCMT2, LCN8,
LCOR, LCORL, LDAH, LDB1, LDHC, LDHD, LDLR, LDLRAD3, LDLRAP1, LEFTY1, LEMD2, LEMD3, LEO1, LEPROTL1, LETM1, LETMD1, LGALS3, LGMN, LHB, LHFPL5, LHPP, LHX4, LIAS, LIAT1, LIFR,
LIG1, LIG3, LIG4, LIMA1, LIMK2, LIMS1, LIN28A, LIN37, LIN52, LIN54, LIN7B, LIN7C, LINC03040, LIPA, LIPT1, LIPT2, LITAFD, LIX1L, LLGL2, LLPH, LMAN2, LMBR1, LMBR1L, LMBRD2, LMF2,
LMLN, LMNA, LMNB1, LMNB2, LMNTD1, LMTK1, LMTK2, LNP1, LNPEP, LNX1, LNX2, LOC112694756, LONP1, LONP2, LONRF3, LOX, LPCAT1, LPCAT3, LPCAT4, LPGAT1, LPIN3, LPXN, LRATD2, LRBA, LRCH1,
LRCH3, LRCH4, LRIG2, LRIG3, LRMDA, LRP1, LRP11, LRP12, LRP1B, LRP2BP, LRP3, LRP5L, LRP6, LRPPRC, LRRC1, LRRC20, LRRC23, LRRC24, LRRC27, LRRC28, LRRC3, LRRC36, LRRC37B, LRRC40, LRRC41,
LRRC42, LRRC45, LRRC46, LRRC47, LRRC57, LRRC58, LRRC59, LRRC71, LRRC8A, LRRC8B, LRRC8C, LRRC8D, LRRC8E, LRRD1, LRRIQ3, LRRK1, LRRTM3, LRSAM1, LRWD1, LSG1, LSM1, LSM10, LSM11, LSM14B, LSM4,
LSM5, LSM6, LSM7, LSM8, LSR, LSS, LTAP1, LTBP1, LTBP2, LTN1, LTO1, LTV1, LUC7L, LUC7L2, LUC7L3, LUZP1, LY6K, LYAR, LYLDT1, LYN, LYPD3, LYPD5, LYPD6B, LYPLA1, LYPLAL1,
LYRM2, LYRM4, LYSMD1, LYSMD3, LYST, LZIC, LZTR1, M6PR, MACIR, MACO1, MACROD1, MAD2L1BP, MADCAM1, MAEA, MAEL, MAF1, MAFA, MAFB, MAGEF1, MAGI1, MAGI3, MAGOH, MAGOHB, MAJIN, MAK,
MAK16, MAMDC4, MAML1, MAML2, MAN1A2, MAN1B1, MAN2A1, MAN2B2, MAN2C1, MANBAL, MANF, MAOA, MAOB, MAP1A, MAP1LC3B, MAP2, MAP2K1, MAP2K2, MAP2K3, MAP2K4, MAP2K5, MAP2K6, MAP2K7, MAP3K1, MAP3K10,
MAP3K11, MAP3K12, MAP3K13, MAP3K21, MAP3K3, MAP3K4, MAP3K5, MAP3K6, MAP3K7, MAP3K8, MAP3K9, MAP4, MAP4K1, MAP4K2, MAP4K3, MAP6D1, MAPDA, MAPK1, MAPK13, MAPK14, MAPK1IP1L, MAPK8, MAPK8IP2, MAPK8IP3, MAPK9,
MAPKAP1, MAPKAPK5, MAPKBP1, MAPRE3, MARCHF2, MARCHF3, MARCHF4, MARCHF5, MARCHF6, MARCHF7, MARCHF8, MARCOL, MARK1, MARK2, MARK3, MARK4, MARS2, MAS1, MASTL, MAT1A, MAT2A, MATCAP2, MATR3, MAU2, MAVS,
MAZ, MBD1, MBD3, MBD3L1, MBD5, MBD6, MBIP, MBLAC2, MBOAT1, MBOAT2, MBTD1, MBTPS1, MBTPS2, MC1R, MCAM, MCAT, MCC, MCCC1, MCEE, MCF2L2, MCIDAS, MCM10, MCM2, MCM3AP, MCM4,
MCM5, MCM6, MCM8, MCMBP, MCOLN1, MCPH1, MCRIP1, MCRIP2, MCRS1, MCTP1, MCTP2, MCU, MCUB, MDH1B, MDH2, MDM2, MDM4, MDN1, MDP1, ME1, MEAF6, MECR, MED1, MED10, MED11,
MED12, MED13, MED13L, MED14, MED15, MED17, MED18, MED19, MED20, MED21, MED23, MED24, MED25, MED27, MED28, MED29, MED30, MED31, MED4, MED6, MED8, MED9, MEF2B, MEF2D, MEGF10,
MEGF6, MEGF8, MEGF9, MEIS2, MELK, MELTF, MEMO1, MEOX2, MEPCE, MERTK, MESD, MEST, MET, METTL13, METTL14, METTL15, METTL16, METTL18, METTL21A, METTL22, METTL23, METTL25, METTL25B, METTL26, METTL2B,
METTL3, METTL4, METTL5, MEX3A, MEX3B, MEX3D, MFAP3, MFAP5, MFF, MFHAS1, MFN1, MFN2, MFSD8, MGA, MGAT2, MGAT4A, MGAT4B, MGAT5, MGAT5B, MGME1, MGMT, MGST2, MGST3, MIA3, MIB1,
MIB2, MICAL3, MICALL1, MICALL2, MICOS10-NBL1, MICU1, MIDN, MIEF2, MIER1, MIER2, MIF4GD, MIGA1, MIGA2, MIIP, MIMS1, MINDY1, MINDY2, MINDY3, MINK1, MINPP1, MIOS, MIPEP, MIPOL1, MIS12, MIS18A,
MIS18BP1, MISFA, MISO1, MISP3, MITD1, MITF, MIX23, MKKS, MKNK1, MKNK2, MKRN2, MKRN3, MLEC, MLH1, MLH3, MLKL, MLLT1, MLLT3, MLX, MLXIP, MLXIPL, MLYCD, MMACHC, MMD, MMP15,
MMP17, MMP24OS, MMP25, MMRN2, MMS19, MMS22L, MMUT, MNAT1, MND1, MNMIP1, MNX1, MOB1A, MOB2, MOB3B, MOB3C, MOCOS, MOCS3, MOGAT1, MOGS, MOK, MON1B, MON2, MORC2, MORC3, MORC4,
MORN1, MORN2, MORN4, MORN5, MOSPD1, MOSPD2, MOXD1, MPC1, MPDZ, MPHOSPH10, MPHOSPH6, MPHOSPH8, MPI, MPLKIP, MPND, MPP3, MPRIP, MPST, MPZL2, MPZL3, MR1, MRC1, MRE11, MRFAP1, MRFAP1L1,
MRGBP, MRI1, MRM2, MRM3, MRNIP, MROH1, MROH2B, MROH5, MROH8, MRPL10, MRPL12, MRPL13, MRPL14, MRPL15, MRPL16, MRPL17, MRPL18, MRPL19, MRPL2, MRPL20, MRPL21, MRPL22, MRPL27, MRPL28, MRPL3,
MRPL30, MRPL32, MRPL33, MRPL34, MRPL36, MRPL39, MRPL40, MRPL42, MRPL43, MRPL44, MRPL46, MRPL47, MRPL49, MRPL50, MRPL51, MRPL52, MRPL54, MRPL55, MRPL57, MRPL58, MRPL9, MRPS10, MRPS12, MRPS14, MRPS15,
MRPS16, MRPS17, MRPS18A, MRPS18C, MRPS23, MRPS25, MRPS27, MRPS28, MRPS30, MRPS31, MRPS33, MRPS34, MRPS35, MRPS6, MRPS7, MRS2, MRTFA, MRTFB, MRTO4, MSANTD3, MSANTD4, MSH2, MSH3, MSH4, MSL1,
MSL3, MSLN, MSLNL, MSMO1, MSMP, MSRB2, MST1, MST1R, MSTO1, MT1X, MT4, MTA1, MTARC2, MTBP, MTCH1, MTCH2, MTCL1, MTDH, MTERF1, MTERF3, MTERF4, MTF1, MTF2, MTFMT, MTFP1,
MTFR2, MTG1, MTG2, MTHFD1L, MTHFD2, MTHFD2L, MTHFS, MTHFSD, MTIF2, MTM1, MTMR12, MTMR14, MTMR9, MTNAP1, MTNR1B, MTOR, MTPN, MTR, MTRES1, MTREX, MTRF1, MTRF1L, MTRFR, MTRNR2L1, MTSS1,
MTTP, MTUS1, MTX1, MTX2, MTX3, MUC1, MUL1, MVB12A, MVB12B, MVD, MVK, MXI1, MYCBP2, MYCL, MYD88, MYDGF, MYG1, MYH10, MYH9, MYL11, MYL12A, MYL12B, MYL9, MYLIP, MYLK,
MYNN, MYO10, MYO18A, MYO1D, MYO1E, MYO1F, MYO1G, MYO5A, MYO6, MYO7A, MYO9B, MYOF, MYPOP, MYSM1, MZF1, MZT1, MZT2A, MZT2B, N4BP2, N4BP2L1, N4BP3, NAA15, NAA16, NAA30, NAA35,
NAA40, NAA50, NAA60, NAA80, NAB2, NABP1, NABP2, NACC1, NACC2, NADK2, NAE1, NAGA, NAGLU, NAIF1, NALCN, NANOS1, NANOS3, NANP, NANS, NAPA, NAPB, NAPG, NARF, NARS2, NAT10,
NAT14, NAT9, NAXE, NBAS, NBEA, NBEAL1, NBEAL2, NBPF1, NBPF3, NCAPD2, NCAPG, NCAPG2, NCAPH, NCAPH2, NCBP1, NCBP2, NCBP2AS2, NCBP3, NCDN, NCEH1, NCK1, NCKAP1, NCKAP1L, NCMAP, NCOA3,
NCOA4, NCOA5, NCOA6, NCOA7, NCSTN, NDC80, NDOR1, NDRG1, NDRG2, NDST2, NDUFA10, NDUFA12, NDUFA2, NDUFA7, NDUFA8, NDUFA9, NDUFAB1, NDUFAF1, NDUFAF2, NDUFAF4, NDUFAF5, NDUFAF6, NDUFAF7, NDUFAF8, NDUFB1,
NDUFB10, NDUFB4, NDUFB5, NDUFB6, NDUFB7, NDUFB8, NDUFB9, NDUFC2-KCTD14, NDUFS1, NDUFS4, NDUFS5, NDUFS6, NDUFS7, NDUFV2, NDUFV3, NECAB2, NECAB3, NECAP2, NECTIN1, NECTIN2, NEDD1, NEDD4, NEDD4L, NEDD8, NEDD8-MDP1,
NEIL2, NEK11, NEK2, NEK4, NEK5, NEK7, NEK8, NELFA, NELFB, NELFCD, NEMP2, NENF, NES, NET1, NETO2, NEURL1B, NEURL2, NEURL4, NF1, NF2, NFE2L1, NFE2L2, NFE2L3, NFIL3, NFKB1,
NFKB2, NFKBIA, NFKBIB, NFKBIZ, NFRKB, NFS1, NFXL1, NFYA, NFYB, NFYC, NGDN, NGLY1, NGRN, NHERF1, NHERF2, NHLRC1, NHLRC2, NHLRC3, NHP2, NHS, NHSL3, NIBAN2, NICN1, NICOL1, NID1,
NID2, NIF3L1, NIFK, NIN, NINJ1, NINL, NIPA2, NIPAL3, NIPBL, NIPSNAP2, NIT1, NIT2, NKAIN1, NKAIN4, NKAP, NKAPD1, NKIRAS2, NKRF, NKTR, NLE1, NLGN1, NLGN2, NLK, NME1, NME2,
NME3, NME7, NME8, NMNAT1, NMRK1, NMT1, NMT2, NOA1, NOAZFP, NOB1, NOC2L, NOC3L, NOC4L, NOCT, NOD1, NOG, NOL10, NOL11, NOL7, NOL8, NOL9, NOM1, NONO, NOP14, NOP16,
NOP53, NOP58, NOPCHAP1, NOS1AP, NOSIP, NOTCH1, NOXA1, NOXO1, NPAS2, NPAT, NPC1, NPEPL1, NPFF, NPFFR1, NPHP1, NPHP3, NPHP4, NPIPB2, NPM2, NPM3, NPR1, NPR3, NPRL3, NPTN, NPTX2,
NPTXR, NPW, NQO1, NR0B1, NR1D1, NR2C1, NR2C2, NR2C2AP, NR2E3, NR2F1, NR2F6, NR4A2, NR4A3, NR6A1, NRARP, NRAS, NRBP2, NRDE2, NREP, NRF1, NSA2, NSD2, NSD3, NSDHL, NSL1,
NSMCE1, NSMCE2, NSMCE4A, NSMF, NSUN2, NSUN3, NSUN5, NSUN6, NT5C, NT5C2, NT5C3A, NT5C3B, NT5DC1, NT5DC2, NT5DC3, NT5M, NTAQ1, NTHL1, NTPCR, NTRK1, NTSR1, NUAK2, NUB1, NUBP2, NUCB2,
NUDC, NUDCD1, NUDCD2, NUDT1, NUDT11, NUDT12, NUDT15, NUDT16L1, NUDT17, NUDT18, NUDT19, NUDT3, NUDT4, NUDT4B, NUDT5, NUDT6, NUDT8, NUDT9, NUFIP1, NUFIP2, NUMA1, NUMB, NUMBL, NUP107, NUP133,
NUP153, NUP155, NUP160, NUP188, NUP205, NUP210, NUP214, NUP37, NUP42, NUP43, NUP50, NUP54, NUP62, NUP62CL, NUP85, NUP88, NUP93, NUP98, NUPR1, NUS1, NUSAP1, NUTF2, NUTM1, NVL, NXNL2,
NXT1, NYAP1, OAZ1, OAZ2, OBI1, ODAD1, ODAD4, ODC1, ODR4, OFD1, OGA, OGDH, OGFOD1, OGFOD2, OGFOD3, OGFRL1, OGG1, OGT, OIP5, OLA1, OLFML2A, OLIG1, OLR1, OMA1, OPA1,
OPHN1, OR10J3, OR4X1, OR6P1, ORAI1, ORAI3, ORC1, ORC2, ORC3, ORC5, ORC6, ORMDL1, ORMDL2, OS9, OSBPL10, OSBPL11, OSBPL1A, OSBPL6, OSBPL8, OSCP1, OSER1, OSGEP, OSGEPL1, OSMR, OST4,
OSTF1, OTUD1, OTUD3, OTUD4, OTUD5, OTUD6B, OTUD7B, OTULIN, OTULINL, OVCA2, OXCT1, OXLD1, OXNAD1, OXSR1, P3H1, P3H4, P4HA1, P4HB, P4HTM, PA2G4, PAAF1, PAAT, PABIR1, PABIR2, PABPC1L,
PABPC4, PABPC4L, PABPN1, PACC1, PACS1, PACSIN2, PACSIN3, PAF1, PAFAH1B1, PAFAH1B2, PAFAH2, PAGE1, PAGR1, PAH, PAICS, PAIP2B, PAK1IP1, PAK2, PALB2, PALMD, PALS1, PALS2, PAN2, PAN3, PANK3,
PANX1, PAPOLG, PAPSS1, PAPSS2, PAQR3, PAQR5, PAQR6, PARD6A, PARD6B, PARK7, PARL, PARP1, PARP11, PARP14, PARP2, PARP3, PARP4, PARP6, PARP9, PARPBP, PARS2, PASK, PATJ, PATL1, PATZ1,
PAWR, PAX1, PAXIP1, PBRM1, PBX3, PC, PCBD2, PCBP1, PCBP2, PCBP4, PCCA, PCCB, PCDH1, PCDHAC1, PCDHB2, PCED1B, PCF11, PCGF3, PCGF6, PCID2, PCIF1, PCLAF, PCM1, PCMTD1, PCNA,
PCNP, PCNT, PCNX2, PCNX3, PCNX4, PCSK4, PCSK5, PCSK7, PCSK9, PCYOX1, PCYOX1L, PCYT1A, PDAP1, PDCD10, PDCD11, PDCD2, PDCD2L, PDCD4, PDCD6, PDCD7, PDCL, PDE10A, PDE12, PDE1B, PDE3A,
PDE4A, PDE6D, PDE7A, PDE7B, PDF, PDGFB, PDHA1, PDHB, PDIA3, PDIA4, PDIA5, PDIK1L, PDK3, PDK4, PDLIM1, PDLIM7, PDRG1, PDS5A, PDS5B, PDSS1, PDSS2, PDXK, PDZD2, PDZD8, PDZD9,
PEAK1, PEAR1, PEBP4, PEDS1, PEDS1-UBE2V1, PEG10, PELI1, PELO, PELP1, PEMT, PEPD, PER1, PER2, PERP, PET100, PET117, PEX1, PEX10, PEX11B, PEX13, PEX16, PEX26, PEX3, PEX39, PEX5,
PEX5L, PEX6, PFDN1, PFDN2, PFDN4, PFKFB1, PFKFB3, PFKL, PFN1, PFN4, PGAM1, PGAM5, PGAP2, PGAP4, PGBD1, PGBD2, PGBD4, PGBD5, PGGHG, PGGT1B, PGK1, PGLS, PGM1, PGM2, PGP,
PGS1, PHAF1, PHB1, PHB2, PHC2, PHC3, PHETA1, PHF12, PHF13, PHF2, PHF20L1, PHF21A, PHF23, PHF3, PHF5A, PHF7, PHGDH, PHIP, PHKA2, PHKB, PHKG2, PHLDB3, PHLPP1, PHPT1, PHTF1,
PHTF2, PHYH, PHYKPL, PI16, PI4K2A, PI4K2B, PIAS3, PIAS4, PIBF1, PIDD1, PIERCE2, PIEZO1, PIF1, PIGA, PIGBOS1, PIGC, PIGF, PIGG, PIGH, PIGK, PIGL, PIGM, PIGO, PIGP, PIGY,
PIGZ, PIH1D1, PIH1D2, PIK3C2A, PIK3C2B, PIK3CB, PIK3R1, PIKFYVE, PIM1, PIM2, PINK1, PINLYP, PINX1, PIP4K2A, PIP4K2C, PIP5K1B, PIP5K1C, PIP5KL1, PISD, PITHD1, PITPNA, PITPNC1, PITPNM1, PITPNM2, PITRM1,
PJA2, PJVK, PKDCC, PKIB, PKIG, PKMYT1, PKN2, PKN3, PKNOX1, PKP2, PLA2G12A, PLA2G15, PLA2G2F, PLA2G4A, PLA2R1, PLAA, PLAG1, PLAGL2, PLAU, PLCB2, PLCD1, PLCD4, PLCG1, PLCG2, PLCXD2,
PLCZ1, PLD2, PLD3, PLD6, PLEK2, PLEKHA1, PLEKHA2, PLEKHA3, PLEKHA5, PLEKHA6, PLEKHA7, PLEKHA8, PLEKHF1, PLEKHF2, PLEKHG1, PLEKHH1, PLEKHH3, PLEKHM2, PLEKHM3, PLEKHN1, PLEKHO2, PLGRKT, PLIN3, PLK2, PLK3,
PLK4, PLLP, PLPBP, PLPP1, PLPP3, PLPP4, PLPP5, PLRG1, PLS1, PLS3, PLSCR4, PLXDC1, PLXNA3, PLXNB2, PM20D2, PMAIP1, PMEL, PMF1, PML, PMM1, PMPCA, PMPCB, PMS1, PMS2, PMVK,
PNKD, PNMA1, PNN, PNO1, PNPLA4, PNPLA7, PNPLA8, PNPT1, PNRC1, PNRC2, POC1A, POC1B, PODNL1, PODXL2, POFUT1, POFUT2, POFUT4, POGK, POGLUT1, POGLUT2, POGLUT3, POGZ, POLA1, POLA2, POLB,
POLD1, POLD3, POLDIP2, POLDIP3, POLE, POLE3, POLE4, POLG, POLG2, POLH, POLK, POLL, POLM, POLN, POLR1A, POLR1B, POLR1E, POLR1F, POLR2A, POLR2B, POLR2D, POLR2E, POLR2G, POLR2K, POLR2M,
POLR3B, POLR3C, POLR3D, POLR3E, POLR3GL, POLR3K, POLRMT, POM121L2, POMGNT2, POMK, POMP, POMT1, POMT2, POP1, POP5, POP7, POPDC1, POR, PORCN, POT1, POU2F1, POU6F1, PPA2, PPAN, PPARA,
PPARD, PPARGC1B, PPAT, PPCDC, PPDPF, PPEF1, PPFIA1, PPFIA3, PPFIA4, PPHLN1, PPIA, PPIB, PPIC, PPID, PPIF, PPIG, PPIH, PPIL2, PPIL3, PPIL4, PPIP5K2, PPM1B, PPM1D, PPM1F, PPM1G,
PPM1H, PPM1J, PPM1L, PPME1, PPOX, PPP1CA, PPP1CB, PPP1CC, PPP1R12A, PPP1R12B, PPP1R12C, PPP1R13B, PPP1R13L, PPP1R15A, PPP1R15B, PPP1R21, PPP1R36, PPP1R3C, PPP1R3D, PPP1R3G, PPP1R8, PPP1R9B, PPP2CA, PPP2R1A, PPP2R1B,
PPP2R2A, PPP2R3A, PPP2R3C, PPP2R5A, PPP2R5B, PPP2R5D, PPP2R5E, PPP3CB, PPP4C, PPP4R2, PPP4R3A, PPP5C, PPP5D1P, PPP6C, PPP6R1, PPP6R2, PPP6R3, PPRC1, PPTC7, PPWD1, PQBP1, PRADC1, PRAF2, PRAG1, PRCC,
PRDM1, PRDM10, PRDM15, PRDM4, PRDM5, PRDX2, PRDX5, PREB, PRELID1, PRELID2, PRELID3A, PRELID3B, PREP, PREPL, PREX1, PRICKLE4, PRIM1, PRIMPOL, PRKAA1, PRKAB2, PRKACA, PRKACB, PRKAR2A, PRKCA, PRKCE,
PRKCQ, PRKD3, PRKDC, PRKN, PRKRA, PRKRIP1, PRMT5, PRMT6, PRMT7, PRMT9, PRNP, PROKR1, PROSER2, PRP4K, PRPF18, PRPF19, PRPF3, PRPF38A, PRPF38B, PRPF39, PRPF40A, PRPF40B, PRPF6, PRPS2, PRPSAP1,
PRR11, PRR12, PRR14L, PRR23A, PRRC1, PRRC2B, PRRC2C, PRRG1, PRRG2, PRRG3, PRRG4, PRSS21, PRSS22, PRSS27, PRSS35, PRSS36, PRSS48, PRTG, PRUNE1, PRXL2C, PSAT1, PSCA, PSD4, PSENEN, PSIP1,
PSKH1, PSMA1, PSMA2, PSMA3, PSMA4, PSMA5, PSMA7, PSMB1, PSMB4, PSMB6, PSMB7, PSMC1, PSMC3, PSMC3IP, PSMC4, PSMC5, PSMC6, PSMD1, PSMD12, PSMD13, PSMD3, PSMD4, PSMD5, PSMD7, PSMD9,
PSME1, PSME2, PSME3, PSME3IP1, PSME4, PSMG1, PSMG2, PSPC1, PSPH, PSRC1, PSTK, PTAR1, PTBP2, PTBP3, PTCD1, PTCD2, PTCD3, PTDSS1, PTDSS2, PTEN, PTER, PTGER4, PTGES, PTGES2, PTGES3,
PTGES3L, PTGFR, PTGR1, PTGR2, PTGR3, PTGS2, PTK2B, PTK6, PTMA, PTPA, PTPDC1, PTPN1, PTPN12, PTPN14, PTPN18, PTPN21, PTPN23, PTPN3, PTPN4, PTPN9, PTPRE, PTPRJ, PTPRN2, PTPRU, PTRH1,
PTRH2, PTS, PTX3, PUDP, PUM1, PURA, PURB, PURG, PUS1, PUS3, PUS7, PUS7L, PUSL1, PVR, PWP1, PWWP2A, PWWP2B, PWWP3A, PXDC1, PXK, PXMP2, PXN, PXT1, PYGB, PYROXD1,
PYROXD2, PYURF, QDPR, QKI, QPCTL, QPRT, QRICH1, QRSL1, QSER1, QSOX1, QSOX2, QTMAN, QTRT1, R3HCC1, R3HCC1L, R3HDM1, R3HDM2, R3HDM4, RAB10, RAB11FIP1, RAB11FIP2, RAB11FIP5, RAB12, RAB13, RAB18,
RAB1A, RAB1B, RAB20, RAB21, RAB23, RAB24, RAB27A, RAB28, RAB2A, RAB2B, RAB30, RAB34, RAB3A, RAB3D, RAB3GAP1, RAB3GAP2, RAB3IP, RAB40C, RAB4A, RAB5A, RAB5B, RAB5C, RAB5IF, RAB6A, RAB8A,
RAB8B, RAB9A, RABEP1, RABEPK, RABGAP1, RABGAP1L, RABGEF1, RABGGTB, RABIF, RABL6, RAC1, RAD21, RAD23A, RAD23B, RAD51AP1, RAD51AP2, RAD51C, RAD52, RAD54B, RAD54L, RAD9A, RAET1L, RAF1, RAG1, RAI1,
RAI14, RALA, RALGAPA2, RALGAPB, RALGPS1, RALGPS2, RALY, RAMAC, RAN, RANBP10, RANBP17, RANBP2, RANBP3, RANBP6, RANBP9, RANGAP1, RANGRF, RAP1B, RAP1GAP2, RAP1GDS1, RAP2A, RAP2B, RAPGEF1, RAPGEF2, RAPGEF6,
RAPH1, RARA, RARS1, RARS2, RASA1, RASA2, RASAL2, RASD1, RASL11B, RASSF1, RASSF10, RASSF4, RASSF5, RASSF8, RASSF9, RAVER2, RB1, RBAK, RBBP4, RBBP5, RBBP7, RBFOX2, RBIS, RBKS, RBL1,
RBM10, RBM12, RBM12B, RBM14, RBM15, RBM15B, RBM17, RBM18, RBM22, RBM23, RBM25, RBM27, RBM28, RBM3, RBM33, RBM34, RBM39, RBM4, RBM42, RBM45, RBM48, RBM4B, RBM5, RBM8A, RBMS1

Transcription factor: CDK6 (cyclin dependent kinase 6)
